Organism: Sus scrofa
Source: Gene Ontology annotations
Aspect: biological process
Evidence codes: IBA biological aspect of ancestor; IEA electronic annotation

Genes annotated directly (2):
- IARS1: involved in, IEA; IBA
- IARS2: involved in, IEA; IBA

GO term: isoleucyl-tRNA aminoacylation
The process of coupling isoleucine to isoleucyl-tRNA, catalyzed by isoleucyl-tRNA synthetase. The isoleucyl-tRNA synthetase is a class-I synthetase. The activated amino acid is transferred to the 2'-OH group of a isoleucine-accetping tRNA. The 2'-O-aminoacyl-tRNA will ultimately migrate to the 3' position via transesterification.
Identifier: GO:0006428
Parent terms: is a tRNA aminoacylation for protein translation
